GO term: axon extension involved in regeneration
Species: Caenorhabditis elegans
Database: Gene Ontology annotations
Description: Long distance growth of a single axon process involved in regeneration of the neuron.
Identifier: GO:0048677
Parent terms: is a axon extension; is a sprouting of injured axon
Aspect: biological process
Evidence codes: IMP mutant phenotype

Genes annotated directly (1):
- dlk-1 (Mitogen-activated protein kinase kinase kinase dlk-1): involved in, IMP PMID:19164707
